iModulon: Unchar-5 iModulon
Species: Bradyrhizobium diazoefficiens USDA 110
Database: iModulonDB, dataset modulome
Regulator: Unchar
Function: Unknown
Category: Uncharacterized
Method: independent component analysis of an RNA expression compendium
Expression variance explained: 1.38%

Member genes:
- bll1875
- blr2006
- bll2002
- bsl1857
- bll2003
- blr1638
- blr1830
- bll1634
- bll1636
- blr1901
- bsl1637
- bll1858
- bll2009
- bsr2005
- bll2004
- blr1853
- blr1854
- blr1880
- bsl1856
- bsr1831
- blr1686
- blr2071
- bll2125
